histone H4K16 acetyltransferase activity
Canis lupus familiaris, Gene Ontology annotations

Catalysis of the reaction: acetyl-CoA + histone H4 L-lysine (position 16) = CoA + histone H4 N6-acetyl-L-lysine (position 16). This reaction represents the addition of an acetyl group to the lysine at position 16 of histone H4.

Identifier: GO:0046972
Synonyms: histone acetylase activity (H4-K16 specific); histone acetyltransferase activity (H4-K16 specific); histone lysine acetyltransferase activity (H4-K16 specific)
Parent terms: is a histone H4 acetyltransferase activity
Aspect: molecular function
Evidence codes: IBA biological aspect of ancestor; IEA electronic annotation

Genes annotated directly (4):
- ING3 (inhibitor of growth family member 3): enables, IEA
- KAT5 (lysine acetyltransferase 5): enables, IEA
- KAT6A (lysine acetyltransferase 6A): enables, IEA
- KAT8 (lysine acetyltransferase 8): enables, IBA; IEA
